Gene list: eyelid carcinoma
Species: Homo sapiens
Database: Harmonizome dataset DISEASES Text-mining Gene-Disease Association Evidence Scores
Set type: disease
Association: gene-disease associations from automated text-mining of biomedical literature
Measurement: association by text-mining

Genes (20):
- DSCR8 (Down syndrome critical region 8)
- PIP (prolactin induced protein)
- KRT7 (keratin 7)
- KRT20 (keratin 20)
- MUC2 (mucin 2, oligomeric mucus/gel-forming)
- LALBA (lactalbumin alpha)
- MFGE8 (milk fat globule EGF and factor V/VIII domain containing)
- CDH1 (cadherin 1)
- MUC6 (mucin 6, oligomeric mucus/gel-forming (gene/pseudogene))
- CTNNB1 (catenin beta 1)
- CDH2 (cadherin 2)
- PGR (progesterone receptor)
- PDPN (podoplanin)
- MUC5B (mucin 5B, oligomeric mucus/gel-forming)
- FUT4 (fucosyltransferase 4)
- B3GAT1 (beta-1,3-glucuronyltransferase 1)
- MMP3 (matrix metallopeptidase 3)
- MUC1 (mucin 1, cell surface associated)
- CLEC2A (C-type lectin domain family 2 member A)
- SYP (synaptophysin)
